Organism: Homo sapiens
Source: Probes & Drugs

Targets (16):
- ENPP1 (ectonucleotide pyrophosphatase/phosphodiesterase 1): cellular pActivity 4.92
- FFP: biochemical pActivity 4.6
- MAPT (microtubule associated protein tau): biochemical pActivity 4.93
- P2RX1 (purinergic receptor P2X 1): biochemical pActivity 6.5; cellular pActivity 5.5
- P2RX2 (purinergic receptor P2X 2): cellular pActivity 5.7
- P2RX3 (purinergic receptor P2X 3): biochemical pActivity 6.2; cellular pActivity 6.62
- P2RX4 (purinergic receptor P2X 4): antagonist; biochemical pActivity 5.0; cellular pActivity 5.21
- P2RX5 (purinergic receptor P2X 5): biochemical pActivity 5.58; cellular pActivity 5.07
- P2RX6 (purinergic receptor P2X 6): biochemical pActivity 5.7
- P2RX7 (purinergic receptor P2X 7): biochemical pActivity 5.93
- P2RY1 (purinergic receptor P2Y1): antagonist; biochemical pActivity 5.2
- P2RY13 (purinergic receptor P2Y13): antagonist; biochemical pActivity 4.9
- P2RY4 (pyrimidinergic receptor P2Y4): antagonist; biochemical pActivity 5.0
- P2RY6 (pyrimidinergic receptor P2Y6): antagonist; biochemical pActivity 4.0
- RAB9A (RAB9A, member RAS oncogene family): biochemical pActivity 4.9
- TDP1 (tyrosyl-DNA phosphodiesterase 1): biochemical pActivity 4.8

Compound: PPADS
